Epithelial cell, Nasopharynx, Nasopharyngeal Cancer
Homo sapiens, CellMarker 2.0

Cell Ontology: CL:0000066
Papers: Dissecting the heterogeneity of the microenvironment in primary and recurrent nasopharyngeal carcinomas using single-cell RNA sequencing. Oncoimmunology 2022 (PMID 35096485) | Inhibition of ZIP4 reverses epithelial-to-mesenchymal transition and enhances the radiosensitivity in human nasopharyngeal carcinoma cells. Cell death & disease 2019 (PMID 31383854) | Single-cell transcriptomics reveals regulators underlying immune cell diversity and immune subtypes associated with prognosis in nasopharyngeal carcinoma. Cell research 2020 (PMID 32686767)
Tissue: Nasopharynx
Condition: Nasopharyngeal Cancer

Marker genes (6):
- E-cadherin: experiment (PMID 31383854)
- EPCAM (epithelial cell adhesion molecule): experiment (PMID 32686767, 35096485)
- KRT15 (keratin 15): experiment (PMID 32686767)
- KRT18 (keratin 18): experiment (PMID 32686767, 35096485)
- KRT19 (keratin 19): experiment (PMID 32686767)
- KRT5 (keratin 5): experiment (PMID 32686767)
